Wolf-Hirschhorn syndrome
Homo sapiens, Alliance of Genome Resources disease annotations

A chromosomal deletion syndrome that is characterized by distinct craniofacial features, hypotonia and intellectual disability and has material basis in a hemizygous deletion of chromosome 4p16.3.

Identifier: DOID:0050460
Synonyms: 4p deletion syndrome; 4P PARTIAL MONOSOMY SYNDROME; 4p- Syndrome; CHROMOSOME 4p16.3 DELETION SYNDROME; chromosome 4p deletion syndrome; Chromosome 4p Monosomy
Parent terms: is a chromosomal deletion syndrome; is a Multiple Abnormalities
Evidence codes: IEA electronic annotation

Associated genes (4):
- LETM1 (leucine zipper and EF-hand containing transmembrane protein 1): implicated via orthology, IEA based on Letm1 (Dme), MDM38 (Sce), YLH47 (Sce)
- FGFRL1 (fibroblast growth factor receptor like 1): implicated via orthology, IEA based on Fgfrl1 (Mmu)
- NSD2 (nuclear receptor binding SET domain protein 2): implicated via orthology, IEA based on Nsd2 (Mmu)
- LETM2 (leucine zipper and EF-hand containing transmembrane protein 2): implicated via orthology, IEA based on Letm1 (Dme), MDM38 (Sce), YLH47 (Sce)
